Relations of Homo sapiens SYT6 in curated interaction databases, through Pathway Commons

SYT6 interacts with AEN (IntAct) [PMID 32296183]; AHCYL1 (BioGRID) [PMID 33961781]; AHCYL2 (IntAct/BioGRID) [PMID 26186194, 28514442, 33961781]; AK4 (BioGRID) [PMID 33961781]; ALCAM (BioGRID) [PMID 33961781]; APP (BioGRID) [PMID 21244100, 21832049]; ARL8A (BioGRID) [PMID 33961781]; ATP6V0A2 (BioGRID) [PMID 33961781]; BCAP31 (BioGRID) [PMID 33961781]; BRCA1 (BioGRID) [PMID 25184681]; CCDC136 (BioGRID) [PMID 32296183]; CCDC57 (IntAct/BioGRID) [PMID 32296183]; CETN3 (BioGRID) [PMID 26186194]; CKAP5 (BioGRID) [PMID 33961781]; CLPP (BioGRID) [PMID 33961781]; CNTROB (IntAct/BioGRID) [PMID 32296183]; CSE1L (BioGRID) [PMID 33961781]; CSTF3 (BioGRID) [PMID 33961781]; CTBP2 (BioGRID) [PMID 33961781]; CYB5R3 (BioGRID) [PMID 33961781]; CYRIB (BioGRID) [PMID 33961781]; DIS3 (BioGRID) [PMID 33961781]; DNM2 (BioGRID) [PMID 33961781]; DVL3 (IntAct/BioGRID) [PMID 25416956, 32296183]; EDC4 (BioGRID) [PMID 33961781].
SYT6 interacts with EHD4 (BioGRID) [PMID 33961781]; F11R (BioGRID) [PMID 33961781]; FAM162A (BioGRID) [PMID 33961781]; FXR1 (IntAct/BioGRID) [PMID 32296183]; FXR2 (IntAct/BioGRID) [PMID 25416956, 32296183]; GALE (BioGRID) [PMID 33961781]; GAPDH (BioGRID) [PMID 33961781]; GLRX3 (BioGRID) [PMID 33961781]; GMCL1 (IntAct/BioGRID) [PMID 32296183]; GOLGA2 (IntAct/BioGRID) [PMID 25416956, 32296183]; GSTK1 (BioGRID) [PMID 33961781]; HDGFL2 (BioGRID) [PMID 33961781]; HDLBP (BioGRID) [PMID 33961781]; HMBOX1 (IntAct/BioGRID) [PMID 32296183]; HMOX2 (BioGRID) [PMID 33961781]; HOOK2 (IntAct/BioGRID) [PMID 32296183]; HTT (IntAct) [PMID 32814053]; IDH2 (BioGRID) [PMID 33961781]; KANK2 (IntAct/BioGRID) [PMID 32296183]; KCTD9 (IntAct/BioGRID) [PMID 25416956, 32296183]; KIF24 (IntAct/BioGRID) [PMID 32296183]; KIFC3 (IntAct/BioGRID) [PMID 32296183]; KRT40 (IntAct/BioGRID) [PMID 25416956]; LARS2 (BioGRID) [PMID 33961781]; LETM1 (BioGRID) [PMID 33961781].
SYT6 interacts with LIG1 (BioGRID) [PMID 33961781]; LMNA (BioGRID) [PMID 24623722]; LZTS1 (IntAct/BioGRID) [PMID 32296183]; MAD1L1 (IntAct/BioGRID) [PMID 32296183]; MADD (IntAct/BioGRID) [PMID 26186194, 28514442, 33961781]; MAP4K4 (BioGRID) [PMID 33961781]; MAPK3 (BioGRID) [PMID 33961781]; MAPT (IntAct) [PMID 35063084]; MCC (IntAct/BioGRID) [PMID 32296183]; MCTS1 (BioGRID) [PMID 33961781]; MIPEP (BioGRID) [PMID 33961781]; MTUS2 (IntAct/BioGRID) [PMID 25416956]; NAA15 (BioGRID) [PMID 33961781]; NAA50 (BioGRID) [PMID 33961781]; NCAPD2 (BioGRID) [PMID 33961781]; NRXN1 (HPRD) [PMID 8901523]; NSDHL (BioGRID) [PMID 33961781]; PBK (BioGRID) [PMID 33961781]; PDS5A (BioGRID) [PMID 33961781]; PRKCB (BioGRID/HPRD) [PMID 16111671]; PRPF40A (BioGRID) [PMID 33961781]; PRPS1 (BioGRID) [PMID 33961781]; PTGES2 (BioGRID) [PMID 33961781]; PTPN1 (BioGRID) [PMID 33961781]; PTPN11 (BioGRID) [PMID 33961781].
SYT6 interacts with PTRH2 (BioGRID) [PMID 33961781]; PUS7 (BioGRID) [PMID 33961781]; RAB14 (BioGRID) [PMID 33961781]; RAB1B (BioGRID) [PMID 33961781]; RAB21 (BioGRID) [PMID 33961781]; RAP1B (BioGRID) [PMID 33961781]; RAVER1 (BioGRID) [PMID 33961781]; RDH11 (BioGRID) [PMID 33961781]; RMDN1 (BioGRID) [PMID 33961781]; RNF40 (BioGRID) [PMID 33961781]; RPRD1B (BioGRID) [PMID 33961781]; SAR1B (BioGRID) [PMID 33961781]; SCARB2 (BioGRID) [PMID 33961781]; SFXN1 (BioGRID) [PMID 33961781]; SLC29A1 (BioGRID) [PMID 33961781]; SND1 (BioGRID) [PMID 33961781]; SRPRA (BioGRID) [PMID 33961781]; STK25 (BioGRID) [PMID 33961781]; STXBP2 (BioGRID) [PMID 33961781]; SUPT5H (BioGRID) [PMID 33961781]; SYT10 (IntAct/BioGRID) [PMID 26186194, 28514442, 33961781]; SYT3 (IntAct/BioGRID) [PMID 26186194, 28514442, 33961781]; TBRG4 (BioGRID) [PMID 33961781]; TKFC (BioGRID) [PMID 33961781]; TMEM70 (BioGRID) [PMID 33961781].
SYT6 interacts with TMPRSS11E (BioGRID) [PMID 33961781]; TNIP1 (IntAct/BioGRID) [PMID 25416956]; TNPO3 (BioGRID) [PMID 33961781]; TNS2 (IntAct) [PMID 32296183]; TOMM22 (BioGRID) [PMID 33961781]; TRAF2 (IntAct) [PMID 32296183]; TRIM27 (IntAct/BioGRID) [PMID 32296183]; TRIM32 (IntAct/BioGRID) [PMID 25416956, 32296183]; TSFM (BioGRID) [PMID 33961781]; TSGA10 (IntAct/BioGRID) [PMID 25416956]; TYMP (BioGRID) [PMID 33961781]; UQCRQ (BioGRID) [PMID 33961781]; USO1 (BioGRID) [PMID 33961781]; VAMP3 (BioGRID) [PMID 33961781]; VPS35 (BioGRID) [PMID 33961781]; VRK1 (BioGRID) [PMID 33961781]; VTA1 (BioGRID) [PMID 33961781]; YES1 (IntAct/BioGRID) [PMID 32707033]; ZBTB43 (IntAct/BioGRID) [PMID 25416956, 32296183]; ZBTB8A (IntAct/BioGRID) [PMID 25416956]; ZMPSTE24 (BioGRID) [PMID 33961781].